Gene-disease associations from all sources, text mining included, DisGeNET
Organism: Homo sapiens

Ectopia lentis isolated: FBN1, ADAMTSL4, ADAMTSL2, ADAMTS17, LTBP2
Ectopic Tissue: MTOR, PAFAH1B1, QARS1
Ectopic accessory finger-like appendage: DDX59
Ectopic adrenal gland: CYP11B1, HSD3B2, POR
Ectopic calcification: GNAS, TTC7A
Ectopic gastric tissue: GNAS, KRAS, P4HB, RFX6
Ectopic lacrimal punctum: TFAP2A
Ectopic liver: ARG1
Ectopic ossification in ligament tissue: ACVR1
Ectopic ossification in muscle tissue: ACVR1, GNAS
Ectopic ossification in tendon tissue: ACVR1
Ectopic pancreas: KRAS, SMAD4, SCT, NEUROG3
Ectopic parathyroid adenoma: PTH
Ectopic pituitary adenoma: SST
Ectopic posterior pituitary gland: POMC
Ectopic pupil: TBX2, FOXC2, PAX6
Ectopic spleen: ACVR2B
Ectopic thymus: PAX8
Ectopic thymus tissue: TFAP2A
Ectopic tooth: IL1B, CCL11
Ectropion uveae: CPAMD8, OVOL2, NF1
Eczematous drug eruption: SLC5A2
Edema of dorsum of foot: COL5A1, GJA1, TGM1, ZNHIT3, PLAA
Edema of lower extremity: GNAQ, RIT1
Edema of pharynx: SERPING1, F12
Edema of the tongue: SERPING1
Edema of the upper extremity: GNAQ
Edema of upper eyelid: RIN2, SLC29A3, FRMD4A
Edema, Cardiac: AQP1, UBIAD1, IFT122
Effort-induced polymorphic ventricular tachycardias: TPM1
Eggshell calcium deposition: BGLAP, MFGE8, EDIL3
Ehlers-Danlos Syndrome, Autosomal Dominant, Type Unspecified: COL1A1, COL5A1, COL5A2
Ehlers-Danlos Syndrome, Type VIII: C1R, C1S
Ehlers-Danlos syndrome 6B: ZNF469, PRDM5, BCS1L, FN1, SEC24D
Ehlers-Danlos syndrome cardiac valvular type: COL1A2
Ehlers-Danlos syndrome caused by tenascin-X deficiency: TNXB, CYP21A2
Ehlers-Danlos syndrome classic type: COL5A1, COL5A2
Ehlers-Danlos syndrome kyphoscoliotic type: PLOD1, CHST14
Ehlers-Danlos syndrome musculocontractural type: CHST14
Ehlers-Danlos syndrome type 1: COL5A1, COL5A2, LUM, COL3A1
